# Fibroblast, Vocal fold

Organism: Homo sapiens
Source: CellMarker 2.0
Tissue: Vocal fold
Condition: normal

Marker genes (9):
- CD14 (CD14 molecule): experiment (PMID 20131365)
- CD34 (CD34 molecule): experiment (PMID 20131365)
- CD44 (CD44 molecule (IN blood group)): experiment (PMID 20131365)
- ENG (endoglin): experiment (PMID 20131365)
- ITGB1 (integrin subunit beta 1): reported as CD29; experiment (PMID 20131365)
- NT5E (5'-nucleotidase ecto): reported as CD73; experiment (PMID 20131365)
- PECAM1 (platelet and endothelial cell adhesion molecule 1): reported as CD31; experiment (PMID 20131365)
- PTPRC (protein tyrosine phosphatase receptor type C): reported as CD45; experiment (PMID 20131365)
- THY1 (Thy-1 cell surface antigen): reported as CD90; experiment (PMID 20131365)

Cell Ontology: CL:0000057
Papers: Characterization of mesenchymal stem cells from human vocal fold fibroblasts. The Laryngoscope 2010 (PMID 20131365)
